GO term: aconitate hydratase activity
Species: Candida tropicalis MYA-3404
Database: Gene Ontology annotations
Description: Catalysis of the reaction: citrate = isocitrate. The reaction occurs in two steps: (1) citrate = cis-aconitate + H2O, (2) cis-aconitate + H2O = isocitrate. This reaction is the interconversion of citrate and isocitrate via the labile, enzyme-bound intermediate cis-aconitate. Water is removed from one part of the citrate molecule and added back to a different atom to form isocitrate.
Identifier: GO:0003994
Synonyms: aconitase activity
Parent terms: is a hydro-lyase activity
Aspect: molecular function
Evidence codes: IEA electronic annotation

Genes annotated directly (2):
- ACO1 (aconitate hydratase): enables, IEA
- ACO2 (aconitate hydratase): enables, IEA
